Organism: Drosophila melanogaster
Source: FlyBase gene groups

Vacuolar atpase v0 domain subunits (VHA-V0) (18):
Vha100-5 Vha16-5 Vha100-1 VhaPPA1-1 Vha16-2 Vha100-4 VhaAC39-2 VhaAC39-1 VhaM9.7-c Vha100-2 VhaM9.7-b VhaPPA1-2 VhaM9.7-a Vha16-4 VhaM9.7-d Vha16-3 Vha16-1 Vha100-3

Vacuolar atpase v1 domain subunits (VHA-V1) (14):
- VhaSFD (Vacuolar H[+]-ATPase SFD subunit)
- Vha14-2
- CG15719 (uncharacterized protein)
- Vha36-2
- Vha68-3
- Vha55 (Vacuolar H[+]-ATPase 55kD subunit)
- Vha13
- Vha26 (Vacuolar H[+]-ATPase 26kD subunit)
- Vha44
- Vha68-1
- Vha68-2
- Vha36-3
- Vha14-1
- Vha36-1

Vacuolar atpase accessory subunits (VHA-ACS) (4):
- ATP6AP2 (ATPase H+ transporting accessory protein 2)
- CG5421 (uncharacterized protein)
- VhaAC45
- VhaAC45RP (VhaAC45-related protein)

Gene group: Vacuolar atpase subunits (VHA)
Identifier: FBgg0000111
Parent terms: subgroup of Rotary atpase transporters (ROTTMT)
Child terms with annotated genes: Vacuolar atpase v0 domain subunits (VHA-V0) (18); Vacuolar atpase v1 domain subunits (VHA-V1) (14); Vacuolar atpase accessory subunits (VHA-ACS) (4)
